Losartan Action Pathway
Rattus norvegicus, PathWhiz, Enrichment Map gene sets

Identifier: PW000282
Note: members projected from human orthologs

Genes (6):
- Ace (angiotensin I converting enzyme)
- Agt (angiotensinogen)
- Agtr1a (angiotensin II receptor, type 1a)
- Gnaq (G protein subunit alpha q)
- Gnb1 (G protein subunit beta 1)
- Ren (renin)
